Gene set: Intercalary Of Fallopian Tube isthmus - Fallopian Tube
Species: Homo sapiens
Database: Enrichr library HuBMAP ASCTplusB augmented 2022
Set type: marker genes of a cell type
Resource: https://hubmapconsortium.github.io/ccf-asct-reporter/

Genes (103):
- ABLIM3 (actin binding LIM protein family member 3)
- ACTB (actin beta)
- ACTG1 (actin gamma 1)
- ACTN4 (actinin alpha 4)
- AFAP1 (actin filament associated protein 1)
- AIDA (axin interactor, dorsalization associated)
- ANXA5 (annexin A5)
- ARHGAP35 (Rho GTPase activating protein 35)
- ARPC2 (actin related protein 2/3 complex subunit 2)
- ATP5PB (ATP synthase peripheral stalk-membrane subunit b)
- C6orf120 (chromosome 6 open reading frame 120)
- CALM2 (calmodulin 2)
- CBX3 (chromobox 3)
- CD44 (CD44 molecule (IN blood group))
- CDK2AP1 (cyclin dependent kinase 2 associated protein 1)
- CFL1 (cofilin 1)
- CMPK1 (cytidine/uridine monophosphate kinase 1)
- COPB1 (coat protein complex I subunit beta 1)
- COPS2 (COP9 signalosome subunit 2)
- COTL1 (coactosin like F-actin binding protein 1)
- DCUN1D5 (defective in cullin neddylation 1 domain containing 5)
- EEF1A1 (eukaryotic translation elongation factor 1 alpha 1)
- EEF2 (eukaryotic translation elongation factor 2)
- EIF1AX (eukaryotic translation initiation factor 1A X-linked)
- ELOVL5 (ELOVL fatty acid elongase 5)
- EMC7 (ER membrane protein complex subunit 7)
- EOGT (EGF domain specific O-linked N-acetylglucosamine transferase)
- EPCAM (epithelial cell adhesion molecule)
- EPS8 (EGFR pathway substrate 8, signaling adaptor)
- ETF1 (eukaryotic translation termination factor 1)
- GAPDH (glyceraldehyde-3-phosphate dehydrogenase)
- GDI2 (GDP dissociation inhibitor 2)
- GNAI2 (G protein subunit alpha i2)
- GNAS (GNAS complex locus)
- GOLT1B (golgi transport 1B)
- H2AZ1 (H2A.Z variant histone 1)
- HNRNPA2B1 (heterogeneous nuclear ribonucleoprotein A2/B1)
- HNRNPUL1 (heterogeneous nuclear ribonucleoprotein U like 1)
- ICMT (isoprenylcysteine carboxyl methyltransferase)
- IL6ST (interleukin 6 cytokine family signal transducer)
- ITGA6 (integrin subunit alpha 6)
- LGALS1 (galectin 1)
- MAP4 (microtubule associated protein 4)
- MAPRE1 (microtubule associated protein RP/EB family member 1)
- MB21D2 (Mab-21 domain containing 2)
- MGAT2 (alpha-1,6-mannosyl-glycoprotein 2-beta-N-acetylglucosaminyltransferase)
- MRPS16 (mitochondrial ribosomal protein S16)
- MTMR2 (myotubularin related protein 2)
- NAP1L5 (nucleosome assembly protein 1 like 5)
- NEDD1 (NEDD1 gamma-tubulin ring complex targeting factor)
- OXCT1 (3-oxoacid CoA-transferase 1)
- P4HB (prolyl 4-hydroxylase subunit beta)
- PAPSS2 (3'-phosphoadenosine 5'-phosphosulfate synthase 2)
- PDE6D (phosphodiesterase 6D)
- PDLIM5 (PDZ and LIM domain 5)
- PELO (pelota mRNA surveillance and ribosome rescue factor)
- PGK1 (phosphoglycerate kinase 1)
- PKM (pyruvate kinase M1/2)
- PLOD1 (procollagen-lysine,2-oxoglutarate 5-dioxygenase 1)
- POFUT1 (protein O-fucosyltransferase 1)
- PPIA (peptidylprolyl isomerase A)
- PRKCA (protein kinase C alpha)
- PRRC1 (proline rich coiled-coil 1)
- PSMB1 (proteasome 20S subunit beta 1)
- PSMB7 (proteasome 20S subunit beta 7)
- PSMD3 (proteasome 26S subunit, non-ATPase 3)
- PSMD5 (proteasome 26S subunit, non-ATPase 5)
- PSME3 (proteasome activator subunit 3)
- PTBP1 (polypyrimidine tract binding protein 1)
- PTPN11 (protein tyrosine phosphatase non-receptor type 11)
- RAB30 (RAB30, member RAS oncogene family)
- RBM3 (RNA binding motif protein 3)
- REEP5 (receptor accessory protein 5)
- RHOA (ras homolog family member A)
- RPL27 (ribosomal protein L27)
- RPL36AL (ribosomal protein L36a like)
- RSL1D1 (ribosomal L1 domain containing 1)
- RWDD4 (RWD domain containing 4)
- SATB2 (SATB homeobox 2)
- SF3B2 (splicing factor 3b subunit 2)
- SIGMAR1 (sigma receptor chaperone 1)
- SLAIN2 (SLAIN family member 2)
- SLC25A6 (solute carrier family 25 member 6)
- SRPRB (SRP receptor subunit beta)
- SSR1 (signal sequence receptor subunit 1)
- STX12 (syntaxin 12)
- SUMO1 (small ubiquitin like modifier 1)
- SURF4 (surfeit 4)
- TMED7 (transmembrane p24 trafficking protein 7)
- TMEM43 (transmembrane protein 43)
- TPM4 (tropomyosin 4)
- TXNDC9 (thioredoxin domain containing 9)
- UAP1L1 (UDP-N-acetylglucosamine pyrophosphorylase 1 like 1)
- UBE2J1 (ubiquitin conjugating enzyme E2 J1)
- USO1 (USO1 vesicle transport factor)
- VIM (vimentin)
- VPS25 (vacuolar protein sorting 25 homolog)
- WNT5B (Wnt family member 5B)
- YKT6 (YKT6 vesicular SNARE protein)
- YTHDF3 (YTH N6-methyladenosine RNA binding protein F3)
- YWHAB (tyrosine 3-monooxygenase/tryptophan 5-monooxygenase activation protein beta)
- YWHAQ (tyrosine 3-monooxygenase/tryptophan 5-monooxygenase activation protein theta)
- ZNF175 (zinc finger protein 175)
